Gene set: Oligodendrocyte
Species: Homo sapiens
Database: Enrichr library Jensen TISSUES
Set type: genes or proteins expressed in a tissue or cell type
Resource: http://tissues.jensenlab.org/

Genes (15):
HNRNPA2B1, CSPG4, GAL3ST1, GJC2, QKI, CLDN11, MOBP, OPALIN, MYT1, POU3F1, UGT8, GJC3, MAL, OMG, ERMN
